# regulation of acrosomal vesicle exocytosis

Organism: Sus scrofa
Source: Gene Ontology annotations
Aspect: biological process
Evidence codes: IEA electronic annotation

Any process that modulates the frequency, rate or extent of acrosomal vesicle exocytosis.

Genes annotated directly (1):
- STXBP1 (syntaxin binding protein 1): involved in, IEA

Further genes annotated to more specific terms (2):
HYAL3, ZP3

Identifier: GO:2000367
Synonyms: regulation of acrosome exocytosis
Parent terms: is a regulation of calcium ion-dependent exocytosis
Regulates: regulates acrosomal vesicle exocytosis
Child terms with annotated genes: positive regulation of acrosomal vesicle exocytosis (2)
